# POU2F3 (POU class 2 homeobox 3)

Organism: Homo sapiens
Source: TransmiR v3, ChIP-seq

Level 1: binding at a predicted promoter (151):
hsa-mir-4644, hsa-mir-7978, hsa-mir-4493, hsa-mir-3188, hsa-mir-8059, hsa-mir-3648-1, hsa-mir-629, hsa-mir-4452, hsa-mir-99a, hsa-mir-8054, hsa-mir-3926-1, hsa-mir-5700, hsa-mir-2115, hsa-mir-4711, hsa-mir-29b-2, hsa-mir-8082, hsa-mir-30d, hsa-mir-4317, hsa-mir-1200, hsa-mir-5195, hsa-mir-6724-1, hsa-mir-3652, hsa-mir-556, hsa-mir-8086, hsa-mir-4255,
hsa-mir-29c, hsa-mir-4540, hsa-mir-4764, hsa-mir-615, hsa-mir-133a-2, hsa-mir-1258, hsa-mir-4513, hsa-mir-4666b, hsa-mir-4654, hsa-mir-6847, hsa-mir-7150, hsa-mir-3143, hsa-mir-3614, hsa-let-7c, hsa-mir-652, hsa-mir-103a-2, hsa-mir-601, hsa-mir-26a-2, hsa-mir-4522, hsa-mir-1243, hsa-mir-661, hsa-mir-12123, hsa-mir-29a, hsa-mir-548a-2, hsa-mir-92b,
hsa-mir-3682, hsa-mir-802, hsa-mir-6074, hsa-mir-455, hsa-mir-3929, hsa-mir-5003, hsa-mir-1255b-2, hsa-mir-125b-2, hsa-mir-4763, hsa-mir-3165, hsa-let-7a-3, hsa-mir-4770, hsa-mir-5693, hsa-mir-4496, hsa-mir-9898, hsa-mir-4436a, hsa-mir-3666, hsa-mir-6761, hsa-mir-3182, hsa-mir-4696, hsa-mir-3605, hsa-mir-3202-1, hsa-mir-12128, hsa-mir-3142, hsa-mir-5087,
hsa-mir-197, hsa-mir-10401, hsa-mir-2682, hsa-mir-137, hsa-mir-4422, hsa-mir-8485, hsa-mir-9-1, hsa-mir-4530, hsa-mir-139, hsa-mir-6080, hsa-mir-10522, hsa-mir-4802, hsa-mir-3973, hsa-mir-6738, hsa-mir-8058, hsa-mir-5011, hsa-mir-765, hsa-mir-29b-1, hsa-mir-590, hsa-mir-3155a, hsa-mir-4683, hsa-mir-5194, hsa-mir-1275, hsa-mir-4659a, hsa-mir-499a,
hsa-mir-1184-1, hsa-mir-5688, hsa-mir-30b, hsa-mir-4664, hsa-mir-4737, hsa-mir-3190, hsa-mir-1-1, hsa-let-7b, hsa-mir-3128, hsa-mir-142, hsa-mir-4780, hsa-mir-4753, hsa-mir-6724-3, hsa-mir-9-2, hsa-mir-4421, hsa-mir-6799, hsa-mir-6755, hsa-mir-6784, hsa-mir-6754, hsa-mir-2276, hsa-mir-146a, hsa-mir-3119-1, hsa-mir-4323, hsa-mir-1237, hsa-mir-548aw,
hsa-mir-3619, hsa-mir-5089, hsa-mir-3684, hsa-mir-6076, hsa-mir-4476, hsa-mir-3186, hsa-mir-7973-1, hsa-mir-6875, hsa-mir-4676, hsa-mir-8072, hsa-mir-6500, hsa-mir-8070, hsa-mir-4533, hsa-mir-1284, hsa-mir-548a-3, hsa-mir-1252, hsa-mir-11181, hsa-mir-4750, hsa-mir-6132, hsa-mir-1293, hsa-mir-3978, hsa-mir-12129, hsa-mir-12136, hsa-mir-4487, hsa-mir-9-3,
hsa-mir-4789

Level 2: binding at a promoter supported by high-throughput data (33):
- hsa-mir-4485
- hsa-mir-6853
- hsa-mir-20a
- hsa-mir-17
- hsa-mir-6765
- hsa-mir-6803
- hsa-mir-3119-2
- hsa-mir-6835
- hsa-mir-3161
- hsa-mir-6852
- hsa-mir-92a-1
- hsa-mir-210
- hsa-mir-641
- hsa-mir-4254
- hsa-mir-5584
- hsa-mir-7107
- hsa-mir-5585
- hsa-mir-548d-1
- hsa-mir-1909
- hsa-mir-19a
- hsa-mir-33a
- hsa-mir-6832
- hsa-mir-6870
- hsa-mir-19b-1
- hsa-mir-6804
- hsa-mir-6838
- hsa-mir-5690
- hsa-mir-6839
- hsa-mir-4666a
- hsa-mir-18a
- hsa-mir-6823
- hsa-mir-6798
- hsa-mir-6802
